microRNA: gga-miR-6559-5p
Species: Gallus gallus
Database: miRDB v6.0
Method: targets predicted by MirTarget, scored from 50 to 100; a score above 80 is most likely real

Predicted targets, score 80 to 90 (70):
AFF4 AK2 AKAP14 AKNAD1 ARF4 ARHGEF38 ARSI ASMTL B9D1 BET1 BIN1 BTRC CBP7C1 CHRNA6 CHST10 COL4A5 CORO1C DAGLA DFFB DGKH DUSP8 DYNC1I1 EBAG9 EPHA2 EXOC4
F2RL3 GABRG2 GAS7 GDPD4 GPR146 HES1 INPP5A KHDRBS1 KNTC1 LOC416197 LONP1 LPP MCU MEX3A MFSD11 MTMR10 MTUS1 NCOA2 NOTCH2 OTX2 PKNOX2 PMM2 PPP1R13B PRKAR1A RABL3
RCSD1 RTF1 SGCG SLC35G1 SLC8A1 SNRPD3 SSH1 SUPT20H SUPT7L SYT6 TBLX1 TCF7L2 TLDC1 TMEM209 TMEM62 TOX3 TRPM1 USP15 VSTM2A ZAP70

Predicted targets, score 90 to 100 (49):
PKDREJ, ZFP91, RPL37A, NRBF2, SEC14L1, HNRNPU, CCDC85A, ARHGDIB, LIFR, OVAL, C2orf50, SCD, BMF, GSPT2, CENPW, CBP7D2, NKX3-2, CHFR, B3GAT1, VGLL3, TGFA, P2RY2, CLASP1, XKR6, RIOK3,
DPF3, DRD3, CAPN3, SLC1A4, AP3M2, CACNB4, MBP, SOGA1, ERP29, MPRIP, OGDHL, NAT8L, GSTZ1, NDUFA5, PTP4A3, AKAP6, SPRING1, GMIP, TSHZ3, SPRY3, ADAMTS14, PHC3, HSP90AB1, NXPH2

Transcript models since retired from RefSeq, score 80 or more (109):
XM_004937722 XM_004937723 XM_004937725 XM_004937731 XM_004943815 XM_004943816 XM_004950820 XM_015273697 XM_015273878 XM_015275284 XM_015275530 XM_015275786 XM_015276535 XM_015276536 XM_015278314 XM_015278982 XM_015278983 XM_015278985 XM_015280412 XM_015280413 XM_015282166 XM_015282378 XM_015283013 XM_015283438 XM_015283439
XM_015283441 XM_015283442 XM_015283443 XM_015283444 XM_015283445 XM_015283446 XM_015283447 XM_015283448 XM_015283449 XM_015283450 XM_015285284 XM_015285285 XM_015286157 XM_015286922 XM_015286924 XM_015287075 XM_015287076 XM_015287560 XM_015287564 XM_015287565 XM_015287841 XM_015287963 XM_015287999 XM_015288794 XM_015288799
XM_015288805 XM_015288813 XM_015289009 XM_015289010 XM_015289803 XM_015289804 XM_015289805 XM_015289809 XM_015289811 XM_015289812 XM_015289813 XM_015289814 XM_015289818 XM_015290007 XM_015290008 XM_015290009 XM_015290011 XM_015290012 XM_015290013 XM_015290014 XM_015290015 XM_015290016 XM_015290017 XM_015290018 XM_015290021
XM_015290022 XM_015290241 XM_015290692 XM_015291435 XM_015291436 XM_015291438 XM_015291439 XM_015291440 XM_015292024 XM_015294155 XM_015294156 XM_015294396 XM_015294406 XM_015294613 XM_015294874 XM_015295291 XM_015297154 XM_015297597 XM_015297923 XM_015297926 XM_015297927 XM_015297928 XM_015297933 XM_015297934 XM_015297936
XM_015298004 XM_015298404 XM_015298405 XM_015298517 XM_015299020 XM_015299021 XM_015299022 XM_015299023 XM_417330
